Compounds and their targets, Probes & Drugs
Organism: Homo sapiens

AKOS020330656: KDM4C (biochemical pActivity 6.7; cellular pActivity 4.7)
CCT 039840: KDM4C (biochemical pActivity 7.72)
KDM4D-IN-1: KDM4D (biochemical pActivity 6.39)
alpha-CYANO-3-HYDROXYCINNAMIC ACID: KDM4E (biochemical pActivity 4.4)
PD002245: KDM4E (biochemical pActivity 4.4)
NICOTINYL ALCOHOL: KDM4E (biochemical pActivity 4.4)
BUTAMIRATE: KDM4E (biochemical pActivity 4.4)
ML112 Analog: KDM4E (biochemical pActivity 4.4)
PD095937: KDM4E (biochemical pActivity 4.4)
WAY-321487: KDM4E (biochemical pActivity 4.4)
WAY-274024: KDM4E (biochemical pActivity 4.4)
WAY-333231: KDM4E (biochemical pActivity 4.4)
WAY-354766: KDM4E (biochemical pActivity 4.4)
WAY-352582: KDM4E (biochemical pActivity 4.4)
PD166857: KDM4E (biochemical pActivity 4.4)
ZIM: KDM4E (biochemical pActivity 4.4)
PD227435: KDM4E (biochemical pActivity 4.4)
PD231396: KDM4E (biochemical pActivity 4.4)
PD243547: KDM4E (biochemical pActivity 4.4)
CL-381982: KDM4E (biochemical pActivity 4.4); ALDH1A1 (biochemical pActivity 4.4); AMPC (biochemical pActivity 5.7)
ML160: KDM4E (biochemical pActivity 4.4); ALDH1A1 (biochemical pActivity 4.6); RXFP1 (biochemical pActivity 4.4)
PD227005: KDM4E (biochemical pActivity 4.4); ALDH1A1 (biochemical pActivity 6.35)
WAY-117109: KDM4E (biochemical pActivity 4.4); AMPC (biochemical pActivity 4.4)
PD227210: KDM4E (biochemical pActivity 4.4); AMPC (biochemical pActivity 5.2)
WAY-388279: KDM4E (biochemical pActivity 4.4); AMPC (biochemical pActivity 5.45)
PD229133: KDM4E (biochemical pActivity 4.4); AMPC (biochemical pActivity 5.55)
PD004883: KDM4E (biochemical pActivity 4.4); AMPC (biochemical pActivity 6.0); FFP (biochemical pActivity 4.3)
Dimethyl sulfone: KDM4E (biochemical pActivity 4.4); CYP3A4 (biochemical pActivity 4.7)
Naproxen impurity O: KDM4E (biochemical pActivity 4.4); DYRK1A (biochemical pActivity 5.84)
PD227021: KDM4E (biochemical pActivity 4.4); HPGD (biochemical pActivity 4.45); IMPA1 (biochemical pActivity 7.4)
PD236228: KDM4E (biochemical pActivity 4.4); IRAK4 (biochemical pActivity 7.05)
PD231369: KDM4E (biochemical pActivity 4.4); KMT2A (biochemical pActivity 4.65); MEN1 (biochemical pActivity 4.65)
MILNACIPRAN: KDM4E (biochemical pActivity 4.4); MAPK1 (biochemical pActivity 4.85); SLC6A2 (cellular pActivity 7.3)
acadesine: KDM4E (biochemical pActivity 4.4); MAPT (biochemical pActivity 4.35)
PD213756: KDM4E (biochemical pActivity 4.4); MAPT (biochemical pActivity 4.8)
PD231411: KDM4E (biochemical pActivity 4.4); MAPT (biochemical pActivity 5.4)
PD226616: KDM4E (biochemical pActivity 4.4); NPSR1 (biochemical pActivity 7.1); AHR (cellular pActivity 5.66)
PD226906: KDM4E (biochemical pActivity 4.4); PVDQ (biochemical pActivity 4.92)
WAY-324965: KDM4E (biochemical pActivity 4.4); RORC (biochemical pActivity 4.45); NPSR1 (biochemical pActivity 4.6)
PD233925: KDM4E (biochemical pActivity 4.4); RORC (biochemical pActivity 4.9); FFP (biochemical pActivity 4.9)
